Cdx1 (caudal type homeobox 1)
Mus musculus, TFLink, small- and large-scale evidence

Targets (3):
Ccl25, Cdx2, Mafb
